negative regulation of lipid metabolic process (GO:0045833)
Rattus norvegicus, miEAA, GO Annotations indirect mature

microRNAs (1):
rno-miR-203a-3p
